Phenotype: auxotrophy (cystine)
Species: Nakaseomyces glabratus CBS 138
Database: Candida Genome Database phenotype annotations
Parent terms: is a auxotrophy

Genes whose perturbation gives this phenotype (1):
- CYN1 (amino acid permease): null, haploid, classical genetics PMID:21507960
